Liver Cirrhosis
Homo sapiens, Harmonizome dataset DisGeNET Gene-Disease Associations

Link: https://www.disgenet.org/browser/0/1/0/C0023890
Set type: disease
Association: gene-disease associations curated from genetic association studies
Measurement: genetic association by data aggregation from genome-wide association and other genetic association studies

Genes (1061):
A2M AADAC ABCB1 ABCB11 ABCB4 ABCB5 ABCB6 ABCC2 ABCD1 ABO ACE ACHE ACTA2 ACTB ACVRL1 ACYP2 ADAM12 ADAM17 ADAMTS13 ADAR ADARB1 ADGRF1 ADH1B ADH1C ADH5
ADIPOQ ADIPOR1 ADIPOR2 ADRA1A ADRB2 ADRB3 ADRM1 AFM AFP AGA AGRP AGT AGTR1 AHR AICDA AIM2 AKAP12 AKAP13 AKR1A1 AKR1B10 AKT1 ALAD ALB ALDH2 ALDOB
ALLC ALOX5 ALPI ALPP ANGPT1 ANGPT2 ANGPTL2 ANGPTL4 ANKS6 ANXA2 ANXA5 AOC3 AOX1 APC APEX1 APLN APOA1 APOB APOE APOH APRT AQP1 AQP2 AR ARHGAP24
ARHGEF1 ARID4B ARNT ARRB1 ARRB2 ARSH ARTN ASPM ASRGL1 ATG16L1 ATIC ATN1 ATP7B ATP8B1 ATRNL1 ATXN3 AURKB AVP AVPR2 AXIN1 AXIN2 AZGP1 AZIN1 AZIN2 AZU1
BAGE BAMBI BCHE BCL2 BCL2L12 BCL3 BCL6B BCR BDNF BECN1 BIRC3 BIRC5 BIRC7 BLVRA BMP1 BMP7 BMPER BOC BPI BSG BTBD8 C1QB CA9 CABIN1 CALCOCO2
CALR CASP1 CASP3 CASR CAT CAV1 CAVIN1 CAVIN2 CAVIN3 CBLL2 CCL14 CCL2 CCL27 CCL28 CCL4 CCL4L1 CCL4L2 CCL5 CCN2 CCN3 CCNA1 CCR2 CCR5 CD14 CD163
CD1D CD244 CD274 CD34 CD36 CD44 CD47 CD5L CD63 CD68 CD69 CD9 CDH1 CDH11 CDH13 CDK1 CDK2AP2 CDK5 CDKN1A CDKN1B CDKN2A CDKN2B CDKN3 CDO1 CEACAM3
CEACAM5 CEACAM7 CEACAM8 CEBPA CFB CFHR1 CHI3L1 CHMP2B CHPT1 CHRM3 CIB1 CIP2A CIRSR CISH CKS1B CKS2 CLDN3 CLNK CLTC CLU CNR1 CNR2 CNTNAP2 COL13A1 COL18A1
COL1A1 COL1A2 COL3A1 COL5A2 COMMD1 COMP COPS5 COX8A CP CPB1 CPE CPEB4 CPT1A CR1 CRACR2A CRH CRIPTO CRIPTO3 CRP CSF1 CSF3 CSN3 CST3 CSTB CTAG1A
CTAG1B CTHRC1 CTLA4 CTNNB1 CTSL CX3CR1 CXCL1 CXCL10 CXCL11 CXCL12 CXCL16 CXCL2 CXCL5 CXCL8 CXCL9 CXCR1 CXCR4 CXCR6 CYBA CYBB CYBRD1 CYGB CYP17A1 CYP19A1 CYP1A1
CYP1A2 CYP27A1 CYP27B1 CYP2A6 CYP2B6 CYP2C19 CYP2D6 CYP2E1 CYP2R1 CYP3A4 CYP3A7 CYP4A11 CYP4F3 CYTH2 DBP DCC DCD DCLK1 DCN DCTN4 DCTN6 DDAH1 DDI2 DDR1 DDX5
DDX53 DDX60L DECR1 DENND2D DENND4A DEPDC5 DERL2 DGKB DGKE DGUOK DHCR7 DHDDS DKK1 DKK3 DLAT DMBT1 DMRT1 DNAJB11 DNASE1 DNMT1 DNMT3A DNMT3B DPP4 E2F1 EDN1
EDNRA EDNRB EGF EGFR EGR1 EHBP1L1 EHMT1 EIF1 EIF2S1 EIF2S2 EIF2S3 ELAVL2 ELN ENAM ENG ENHO ENO1 ENPP2 ENTPD1 EP300 EPAS1 EPCAM EPHB2 ERBB2 ESM1
ESR1 ETV3 EVL EXTL3 F2 F2R F3 F5 F8 FABP4 FAH FAM13A FAP FARSB FAS FBL FBN1 FBN2 FCGR3A FCGR3B FCN1 FCN2 FDFT1 FDX1 FGF19
FGF2 FGF21 FGF7 FGFR2 FGFR4 FHIT FHL2 FIBP FLT1 FMOD FN1 FOLH1 FOXC2 FOXO3 FOXP1 FOXP3 FSD1 FSD1L FST FUT1 GABPA GADL1 GALT GAPDH GAST
GC GCA GCDH GCG GCK GCLC GDF15 GDF2 GEM GFER GGPS1 GGT1 GGTLC1 GGTLC3 GH1 GHR GHRL GIP GLB1 GLI1 GLI2 GLO1 GLP1R GLS GLT8D2
GLUL GMNN GNB3 GNMT GNRH1 GOLM1 GOLPH3 GORASP1 GP6 GPAA1 GPC3 GPNMB GPT GPT2 GPX1 GRB2 GRIN2A GRIN2B GSK3B GSN GSPT2 GSTA1 GSTK1 GSTM1 GSTM2
GSTO1 GSTP1 GSTT1 GTF2H1 HABP2 HAMP HARS1 HAVCR2 HDAC1 HDAC2 HDLBP HEPH HERPUD1 HES6 HEXB HFE HGF HGFAC HGS HHIP HIC1 HIF1A HK3 HLA-A HLA-C
HLA-DMA HLA-DPB1 HLA-DQA1 HLA-DQB1 HLA-DRB1 HLA-DRB3 HMBS HMGB3 HMGCS2 HMOX1 HNF1A HNF4A HOXA10 HP HPD HPGDS HPX HSD11B2 HSD17B13 HSF4 HSP90B1 HSPA12A HSPA4 HSPA5 HSPA8
HSPA9 HSPB3 HSPG2 HTR2A HTR7 HTRA2 IAPP ICAM1 ICOS IDO1 IFI27 IFITM3 IFNA1 IFNA13 IFNA2 IFNAR1 IFNAR2 IFNG IFNL3 IFNL4 IGF1 IGF1R IGF2 IGF2BP2 IGF2R
IGFBP1 IGFBP2 IGFBP3 IL10 IL10RA IL17A IL17D IL17F IL18 IL1A IL1B IL1R1 IL1RN IL2 IL21 IL22 IL27 IL2RA IL4 IL6 IL9 IMMP2L INS INSRR IQGAP1
IRF1 IRF3 IRF5 IRF7 IRS1 ISG20 ISYNA1 ITGA2B ITGAM ITGB1 ITK ITPA JAG1 JAK2 JCHAIN JPT1 JUND KCNJ5 KDR KEAP1 KHDRBS1 KIF11 KIF1B KIR2DS4 KIR3DL1
KL KLF10 KLF2 KLF6 KLF9 KLHL1 KLK10 KLK4 KLKB1 KLRC4-KLRK1 KLRK1 KNG1 KRT18 KRT19 KRT8 LAG3 LAIR1 LALBA LAMC2 LAMTOR2 LBP LCN2 LDLR LEP LGALS1
LGALS3 LGALS3BP LHX2 LIF LIG4 LIPA LMLN LMNB1 LOC102724197 LOX LOXL1 LTA LUM LYVE1 MACC1 MACROH2A1 MAGT1 MAK16 MANF MAPK1 MAPK8 MARCHF2 MARCHF6 MARCHF8 MARCKS
MAS1 MAT1A MAT2A MATN2 MAVS MBL2 MBOAT7 MCAM MCC MCF2L2 MCM2 MDM2 MEF2A MERTK MET MFAP1 MFGE8 MFN2 MGMT MICA MIF MINDY4 MLN MLXIP MMEL1
MMP1 MMP13 MMP14 MMP2 MMP3 MMP7 MMP8 MMP9 MMRN1 MPO MPV17 MSH2 MSMB MSMP MST1 MSTN MSX2 MT-CO2 MTAP MTFMT MTHFR MTOR MTR MTTP MUC16
MUC2 MUL1 MYC MYDGF MYLIP NAAA NAGLU NAMPT NANOS1 NANOS3 NANS NAT10 NBAS NCAM1 NCOA6 NDST1 NELL1 NENF NFATC1 NFE2 NFE2L2 NFKBIA NGF NGFR NLRP3
NME1 NOD2 NOS1 NOS2 NOS3 NOSTRIN NOTCH3 NOTCH4 NOX1 NOX4 NPC1 NPC2 NPM1 NPPA NPPB NPY NQO1 NR0B2 NR1D2 NR1H4 NR1I2 NR3C2 NR4A3 NR5A2 NRP1
NRP2 NT5C2 NT5E NUDT15 NUF2 NUMB NUP210 NUP62 NUP98 OAS1 OGA OPN1SW OPRD1 OR2AG1 OSCP1 OSM OTC P4HA2 PAEP PAG1 PAXIP1 PC PCNA PCOLCE PCSK7
PDCD1 PDCD1LG2 PDE1B PDE4A PDE5A PDGFB PDGFD PDGFRA PDIA3 PDK1 PDLIM3 PDSS2 PECAM1 PEMT PGF PHB1 PHEX PHKG2 PIAS3 PIGR PIK3CA PIK3CB PIK3CD PIK3CG PIN1
PINX1 PIWIL2 PLA1A PLA2G1B PLA2G2A PLA2G4A PLA2G6 PLAU PLB1 PLG PLOD2 PLXNA2 PNO1 PNPLA3 POMC PON1 POTEF PPARG PPIG PPIP5K1 PPP1R13L PPP2CA PRDM1 PRKAA1 PRKAA2
PRKAB1 PRKN PRL PRLR PRMT1 PROC PROM1 PROS1 PROX1 PRRX1 PSG2 PSMC5 PSMD10 PSMD9 PTBP1 PTEN PTGDS PTGS2 PTH PTN PTPN22 PTX3 PYCARD QSOX1 RAB27A
RAC1 RAD50 RALBP1 RAPGEF5 RARB RARRES2 RASGRF2 RASSF1 RB1 RBM45 RBMS3 RBP1 RBP4 RELA REN RETN RGN RGS2 RIPK1 RMC1 RNF187 RNF7 RNH1 RPP14 RPS27A
RRM2 RTN4 RUNX3 RXFP2 S100A9 SAA1 SAA2 SARNP SCAF1 SCN7A SDC1 SELENOP SELP SEMA6A SERPINA1 SERPINA6 SERPINB3 SERPINC1 SERPINE1 SERPINF1 SERPING1 SERPINH1 SETD1B SF3B6 SFRP1
SFRP2 SFRP5 SFTPA1 SFXN1 SH2B1 SH2D4A SHARPIN SHBG SIGLEC1 SIRT1 SIRT2 SIRT3 SKIC3 SKP2 SLC10A1 SLC11A1 SLC11A2 SLC12A9 SLC13A4 SLC17A2 SLC17A5 SLC22A8 SLC25A1 SLC26A3 SLC27A5
SLC2A4 SLC30A10 SLC40A1 SLC4A1 SLC6A3 SLCO6A1 SLIT2 SLPI SMAD1 SMAD3 SMAD4 SMARCA1 SMARCA2 SMARCA4 SMARCA5 SMIM1 SMN1 SMN2 SMUG1 SMURF2 SNCA SNCG SOCS1 SOCS3 SOCS7
SOD1 SOD2 SOST SOX1 SOX9 SPARC SPHK1 SPINK1 SPINT1 SPP1 SPPL3 SPRY1 SPRY2 SPTBN1 SQSTM1 SRC SRRM2 SRSF3 SRSF5 SRY SST SSTR2 ST14 ST6GAL1 ST8SIA4
STAT1 STAT3 STAT4 STEAP3 STMN1 STS SUB1 SULF1 SYCE1L SYK SYNM SYT1 SYVN1 TAFAZZIN TAGLN2 TALDO1 TANK TAP1 TAP2 TAT TBC1D9 TEK TENM3 TEP1 TERT
TF TFAM TFPI TFR2 TFRC TGFA TGFB1 TGFBI TGFBR1 TGM2 THBD THBS1 THBS4 THEM6 THPO THY1 TICAM2 TIMP1 TIMP2 TIMP3 TIPE2 TLR2 TLR3 TLR4 TLR5
TLR7 TLR9 TM6SF2 TM7SF2 TMC4 TMED7 TMED7-TICAM2 TMEM67 TMPRSS13 TNC TNF TNFAIP3 TNFRSF11B TNFRSF1A TNFRSF1B TNFRSF6B TNFRSF8 TNFRSF9 TNFSF10 TNFSF13B TP53 TP73 TPMT TPO TRAF6
TRH TRIM63 TRIO TRMU TRPM5 TRPM7 TRPV1 TRPV2 TSC1 TSC2 TSPAN31 TTR TWSG1 TYMP TYR UBE2K UBE2Q1 UCP2 UGT1A7 UMOD UNC5A UNC93B1 UQCRFS1 USF2 USP21
UTS2 UTS2R VASH1 VAT1 VCAM1 VDR VEGFA VEGFC VIM VIP VIPR1 VPS37A VPS51 VSIR VTN VWF WDR35 WIF1 WNK1 WNT10A WNT2 WWTR1 XPO4 XPR1 XRCC1
XRCC5 YAP1 YWHAZ ZGLP1 ZKSCAN1 ZNF148 ZNF267 ZNF410 ZNF699 ZNRD2 ZWINT
